Organism: Homo sapiens
Source: DSigDB
Evidence: text mining of abstracts

Genes named with it (5):
- CYP2C8 (cytochrome P450 family 2 subfamily C member 8): PMID 20568448, 23545481, 22186153, 24057186, 20954081
- HOXD13 (homeobox D13): PMID 23000549, 24176700, 21283965, 24468634, 24132598
- HSD17B4 (hydroxysteroid 17-beta dehydrogenase 4): PMID 21147528, 21074918, 24697074, 21075200, 23577281, 20600714
- INS (insulin): PMID 23555872, 23958772, 23756648, 24499162, 24297258
- RIPK1 (receptor interacting serine/threonine kinase 1): PMID 21075200, 21075419, 23090363, 24503621, 21733623, 22818773

Compound: DEHP
